Organism: Escherichia coli K-12
Source: Gene Ontology annotations
Aspect: molecular function
Evidence codes: IBA biological aspect of ancestor; IDA direct assay; IEA electronic annotation

Genes annotated directly (1):
- hemD: enables, IDA PMID:2557837; IEA; IBA

GO term: uroporphyrinogen-III synthase activity
Catalysis of the reaction: hydroxymethylbilane = H2O + uroporphyrinogen III.
Identifier: GO:0004852
Parent terms: is a hydro-lyase activity
